Relations of Homo sapiens EID3 in curated interaction databases, through Pathway Commons

EID3 interacts with ACSL4 (IntAct/BioGRID) [PMID 26186194, 28514442, 33961781]; AKAP12 (BioGRID) [PMID 26186194, 33961781]; APOL2 (BioGRID) [PMID 26186194, 33961781]; APPBP2 (IntAct/BioGRID/HPRD) [PMID 16189514]; CDK11A (BioGRID) [PMID 33961781]; CREBBP (BioGRID/HPRD) [PMID 15987788]; DIS3 (IntAct/BioGRID) [PMID 28514442]; EID2 (BioGRID) [PMID 15970276]; EID2B (IntAct) [PMID 15970276]; FBXO25 (BioGRID) [PMID 23940030]; HDAC1 (BioGRID) [PMID 15970276]; MAGEA1 (IntAct/BioGRID) [PMID 21364888]; MAGEB1 (BioGRID) [PMID 21364888]; MAGEC2 (BioGRID) [PMID 21364888]; MAGED2 (BioGRID) [PMID 21364888]; MAGED4 (IntAct/BioGRID) [PMID 21364888]; MAGED4B (IntAct/BioGRID) [PMID 21364888]; MAGEH1 (BioGRID) [PMID 21364888]; NAB2 (BioGRID) [PMID 33961781]; NCAPH (BioGRID) [PMID 26186194, 33961781]; NDN (IntAct/BioGRID) [PMID 21364888]; NMT1 (BioGRID) [PMID 26186194]; NSMCE1 (IntAct/BioGRID) [PMID 18086888, 21364888, 26186194, 28514442, 32389690, 33961781]; NSMCE2 (IntAct/BioGRID) [PMID 26186194, 28514442, 32389690, 33961781]; NSMCE3 (IntAct/BioGRID) [PMID 21364888, 26186194, 28514442, 32389690, 33961781].
EID3 interacts with PTGES2 (IntAct/BioGRID) [PMID 26186194, 28514442]; SAMD1 (BioGRID) [PMID 33961781]; SLC27A2 (BioGRID) [PMID 26186194]; SMC5 (IntAct/BioGRID) [PMID 26186194, 28514442, 32389690, 33961781]; SMC6 (IntAct/BioGRID) [PMID 18086888, 26186194, 28514442, 32389690, 33961781]; SMDT1 (IntAct/BioGRID) [PMID 26186194, 28514442, 33961781]; TLK2 (IntAct/BioGRID) [PMID 26186194, 28514442, 33961781]; TRIM31 (BioGRID) [PMID 25590999]; TSC22D3 (BioGRID) [PMID 26186194, 33961781]; VCPIP1 (BioGRID) [PMID 33961781].
EID3 is in a complex with NSMCE1 (IntAct) [PMID 14681455, 27427983, 32389690]; NSMCE2 (IntAct) [PMID 14681455, 27427983, 32389690]; NSMCE3 (IntAct) [PMID 14681455, 27427983, 32389690]; SLF1 (IntAct) [PMID 14681455, 27427983, 32389690]; SLF2 (IntAct) [PMID 14681455, 27427983, 32389690]; SMC5 (IntAct) [PMID 14681455, 27427983, 32389690]; SMC6 (IntAct) [PMID 14681455, 27427983, 32389690].